CLSPN
Homo sapiens, miEAA, miRTarBase mature

microRNAs (71):
hsa-miR-373-5p, hsa-miR-7855-5p, hsa-miR-1910-3p, hsa-miR-3612, hsa-miR-6838-5p, hsa-miR-769-3p, hsa-miR-650, hsa-miR-15b-5p, hsa-miR-122-5p, hsa-miR-7106-5p, hsa-miR-3689a-3p, hsa-miR-192-5p, hsa-miR-6780a-5p, hsa-miR-8063, hsa-miR-497-5p, hsa-miR-195-5p, hsa-miR-6792-5p, hsa-miR-371b-5p, hsa-miR-6832-5p, hsa-miR-4425, hsa-miR-4668-5p, hsa-miR-4477a, hsa-miR-6883-5p, hsa-miR-3192-5p, hsa-miR-4710,
hsa-miR-29a-5p, hsa-miR-3689c, hsa-miR-128-3p, hsa-miR-6511a-5p, hsa-miR-490-3p, hsa-miR-16-5p, hsa-miR-7851-3p, hsa-miR-4760-3p, hsa-miR-4756-3p, hsa-miR-30b-3p, hsa-miR-4259, hsa-miR-5089-5p, hsa-miR-4537, hsa-miR-1827, hsa-miR-571, hsa-miR-25-3p, hsa-miR-6513-5p, hsa-miR-424-5p, hsa-miR-1303, hsa-miR-4503, hsa-miR-483-5p, hsa-miR-3613-3p, hsa-miR-6785-5p, hsa-miR-6728-5p, hsa-miR-3689b-3p,
hsa-miR-423-5p, hsa-miR-450b-3p, hsa-miR-149-3p, hsa-miR-6779-5p, hsa-miR-545-3p, hsa-miR-6504-5p, hsa-miR-615-3p, hsa-miR-3064-5p, hsa-miR-4728-5p, hsa-miR-15a-5p, hsa-miR-616-5p, hsa-miR-5186, hsa-miR-4698, hsa-miR-1273h-5p, hsa-miR-548p, hsa-miR-148b-3p, hsa-miR-215-5p, hsa-miR-411-5p, hsa-miR-92a-3p, hsa-miR-6799-5p, hsa-miR-3149
